Relations of Homo sapiens COL7A1 in MSigDB transcription factor motif sets, through Pathway Commons

COL7A1 has its expression controlled by BACH1; BACH2; IL10; JUN; MEIS1; MYOD1; REPIN1; SP1; TFAP4; TGIF1; ZBTB18; ZIC1; ZIC2; ZIC3.